Set: Wide Nose
Species: Homo sapiens
Database: Harmonizome dataset DisGeNET Gene-Phenotype Associations
Description: Interalar distance more than two standard deviations above the mean for age, i.e., an apparently increased width of the nasal base and alae. (Human Phenotype Ontology, HP_0000445)
Link: https://www.disgenet.org/browser/0/1/0/C0426421
Set type: phenotype
Association: gene-phenotype associations curated from genetic association studies
Measurement: genetic association by data aggregation from genome-wide association and other genetic association studies

Genes (87):
- ACTB (actin beta)
- ACTG1 (actin gamma 1)
- ACY1 (aminoacylase 1)
- ADAMTS18 (ADAM metallopeptidase with thrombospondin type 1 motif 18)
- AIP (AHR interacting HSP90 co-chaperone)
- ALG12 (ALG12 alpha-1,6-mannosyltransferase)
- ARID1A (AT-rich interaction domain 1A)
- ATP6V1B2 (ATPase H+ transporting V1 subunit B2)
- AVP (arginine vasopressin)
- BUB1 (BUB1 mitotic checkpoint serine/threonine kinase)
- BUB1B (BUB1 mitotic checkpoint serine/threonine kinase B)
- BUB3 (BUB3 mitotic checkpoint protein)
- CAMTA1 (calmodulin binding transcription activator 1)
- CDKL5 (cyclin dependent kinase like 5)
- CEP57 (centrosomal protein 57)
- CHD7 (chromodomain helicase DNA binding protein 7)
- CHD8 (chromodomain helicase DNA binding protein 8)
- CKAP2L (cytoskeleton associated protein 2L)
- CLCF1 (cardiotrophin like cytokine factor 1)
- COG7 (component of oligomeric golgi complex 7)
- COX7B (cytochrome c oxidase subunit 7B)
- CRLF1 (cytokine receptor like factor 1)
- DONSON (DNA replication fork stabilization factor DONSON)
- DVL1 (dishevelled segment polarity protein 1)
- DVL3 (dishevelled segment polarity protein 3)
- DYNC2H1 (dynein cytoplasmic 2 heavy chain 1)
- DYNC2I1 (dynein 2 intermediate chain 1)
- DYNC2I2 (dynein 2 intermediate chain 2)
- FGFR1 (fibroblast growth factor receptor 1)
- FHL1 (four and a half LIM domains 1)
- FOXG1 (forkhead box G1)
- FRAS1 (Fraser extracellular matrix complex subunit 1)
- FUCA1 (alpha-L-fucosidase 1)
- FZD2 (frizzled class receptor 2)
- GABBR2 (gamma-aminobutyric acid type B receptor subunit 2)
- GDF5 (growth differentiation factor 5)
- GPC4 (glypican 4)
- GPR101 (G protein-coupled receptor 101)
- GRIP1 (glutamate receptor interacting protein 1)
- HCCS (holocytochrome c synthase)
- HMGA2 (high mobility group AT-hook 2)
- IDUA (alpha-L-iduronidase)
- IFT80 (intraflagellar transport 80)
- KAT6B (lysine acetyltransferase 6B)
- KCNH1 (potassium voltage-gated channel subfamily H member 1)
- KIF11 (kinesin family member 11)
- KIF22 (kinesin family member 22)
- KMT2A (lysine methyltransferase 2A)
- LARP7 (La ribonucleoprotein 7, transcriptional regulator)
- LEMD3 (LEM domain containing 3)
- MAN1B1 (mannosidase alpha class 1B member 1)
- MECP2 (methyl-CpG binding protein 2)
- MGP (matrix Gla protein)
- MOGS (mannosyl-oligosaccharide glucosidase)
- NANS (N-acetylneuraminate synthase)
- NDUFB11 (NADH:ubiquinone oxidoreductase subunit B11)
- NOTCH2 (notch receptor 2)
- NTNG1 (netrin G1)
- OFD1 (OFD1 centriole and centriolar satellite protein)
- OTUD6B (OTU deubiquitinase 6B)
- PAFAH1B1 (platelet activating factor acetylhydrolase 1b regulatory subunit 1)
- PAM16 (presequence translocase associated motor 16)
- PTEN (phosphatase and tensin homolog)
- QRICH1 (glutamine rich 1)
- RNF125 (ring finger protein 125)
- RPS6KA3 (ribosomal protein S6 kinase A3)
- SEC23A (SEC23 homolog A, COPII component)
- SIN3A (SIN3 transcription regulator family member A)
- SKIC2 (SKI2 subunit of superkiller complex)
- SKIC3 (SKI3 subunit of superkiller complex)
- SMARCA4 (SWI/SNF related BAF chromatin remodeling complex subunit ATPase 4)
- SMARCB1 (SWI/SNF related BAF chromatin remodeling complex subunit B1)
- SMARCE1 (SWI/SNF related BAF chromatin remodeling complex subunit E1)
- STAMBP (STAM binding protein)
- STAT3 (signal transducer and activator of transcription 3)
- STXBP1 (syntaxin binding protein 1)
- TBL1XR1 (TBL1X/Y related 1)
- TBX1 (T-box transcription factor 1)
- TCTN3 (tectonic family member 3)
- TMCO1 (transmembrane and coiled-coil domains 1)
- TRIP13 (thyroid hormone receptor interactor 13)
- TRMT10A (tRNA methyltransferase 10A)
- VPS33A (VPS33A core subunit of CORVET and HOPS complexes)
- WDR35 (WD repeat domain 35)
- WNT5A (Wnt family member 5A)
- YWHAE (tyrosine 3-monooxygenase/tryptophan 5-monooxygenase activation protein epsilon)
- ZNF341 (zinc finger protein 341)
